chitotriosidase
Homo sapiens, Harmonizome dataset GeneRIF Biological Term Annotations

Set type: biological term
Association: gene-biological term associations from literature-supported statements describing functions of genes
Measurement: association by literature curation

Genes (7):
GBA1, KISS1, CCL18, CHIT1, CHIA, ACE, PGF
